Organism: Sus scrofa
Source: Gene Ontology annotations
Aspect: biological process
Evidence codes: IDA direct assay

Genes annotated directly (1):
- INS (insulin): involved in, IDA PMID:14677856

GO term: positive regulation of lipoprotein lipase activity
Any process that activates or increases the activity of the enzyme lipoprotein lipase.
Identifier: GO:0051006
Synonyms: up regulation of lipoprotein lipase activity; up-regulation of lipoprotein lipase activity; upregulation of lipoprotein lipase activity
Parent terms: is a positive regulation of triglyceride lipase activity
